mouth neoplasms
Homo sapiens, Harmonizome dataset GAD Gene-Disease Associations

Set type: disease
Association: gene-disease associations curated from genetic association studies
Measurement: genetic association by data aggregation from genome-wide association and other genetic association studies

Genes (19):
- GSTM1 (glutathione S-transferase mu 1)
- ATM (ATM serine/threonine kinase)
- IL10 (interleukin 10)
- CYP1A1 (cytochrome P450 family 1 subfamily A member 1)
- CYP2E1 (cytochrome P450 family 2 subfamily E member 1)
- GSTM3 (glutathione S-transferase mu 3)
- NAT2 (N-acetyltransferase 2)
- CCND1 (cyclin D1)
- XRCC4 (X-ray repair cross complementing 4)
- IL4 (interleukin 4)
- ERCC2 (ERCC excision repair 2, TFIIH core complex helicase subunit)
- IL1B (interleukin 1 beta)
- ERCC6 (ERCC excision repair 6, chromatin remodeling factor)
- F13A1 (coagulation factor XIII A chain)
- VEGFA (vascular endothelial growth factor A)
- XPA (XPA, DNA damage recognition and repair factor)
- GSTT1 (glutathione S-transferase theta 1)
- IL6 (interleukin 6)
- TP53 (tumor protein p53)
